ZNF644
Homo sapiens, Harmonizome dataset Pathway Commons Protein-Protein Interactions

zinc finger protein 644. The protein encoded by this gene is a zinc finger transcription factor that may play a role in eye development. Defects in this gene have been associated with high myopia. Three transcript variants encoding two different isoforms have been found for this gene. [provided by RefSeq, Aug 2011] (NCBI Entrez Gene Database, 84146)

Link: http://www.ncbi.nlm.nih.gov/gene/84146
Set type: interacting protein
Association: protein-protein associations from low-throughput or high-throughput protein-protein interaction data
Measurement: association by data aggregation

Genes (22):
RCN2, ZMYM4, SOX2, POGZ, CALU, UBC, PGAM5, HNF4A, EHMT1, ALDH3A2, SUMO2, CBX3, CHAMP1, SHLD1, SHLD2, MAD2L2, RCN1, ZRANB2, CDYL, CBX1, GTF2I, EHMT2
